Organism: Rattus norvegicus (genes given as human orthologs)
Source: Harmonizome dataset ChEA Transcription Factor Binding Site Profiles
Set type: transcription factor binding site profile
Association: gene-transcription factor binding site profile associations from low-throughput or high-throughput transcription factor functional studies
Measurement: association by data aggregation

Genes (111):
- THAP11 (THAP domain containing 11)
- CAMKK1 (calcium/calmodulin dependent protein kinase kinase 1)
- PPP4C (protein phosphatase 4 catalytic subunit)
- ALG2 (ALG2 alpha-1,3/1,6-mannosyltransferase)
- TAS2R41 (taste 2 receptor member 41)
- SLC38A7 (solute carrier family 38 member 7)
- ARL1 (ARF like GTPase 1)
- DDX4 (DEAD-box helicase 4)
- SKP1 (S-phase kinase associated protein 1)
- BRWD1 (bromodomain and WD repeat domain containing 1)
- SCX (scleraxis bHLH transcription factor)
- ITIH4 (inter-alpha-trypsin inhibitor heavy chain 4)
- POLR1G (RNA polymerase I subunit G)
- VAV2 (vav guanine nucleotide exchange factor 2)
- NAT8 (N-acetyltransferase 8 (putative))
- PKDCC (protein kinase domain containing, cytoplasmic)
- LIG1 (DNA ligase 1)
- SEC61B (SEC61 translocon subunit beta)
- TMEM95 (transmembrane protein 95)
- MRPL17 (mitochondrial ribosomal protein L17)
- TAF6 (TATA-box binding protein associated factor 6)
- CNGA1 (cyclic nucleotide gated channel subunit alpha 1)
- EHMT2 (euchromatic histone lysine methyltransferase 2)
- ALDOA (aldolase, fructose-bisphosphate A)
- PEAR1 (platelet endothelial aggregation receptor 1)
- TECTB (tectorin beta)
- GYS1 (glycogen synthase 1)
- KRTAP13-2 (keratin associated protein 13-2)
- KLF6 (KLF transcription factor 6)
- CMTM1 (CKLF like MARVEL transmembrane domain containing 1)
- PHOX2A (paired like homeobox 2A)
- SCAF8 (SR-related CTD associated factor 8)
- RNF166 (ring finger protein 166)
- RTF1 (RTF1 homolog, Paf1/RNA polymerase II complex component)
- HIBCH (3-hydroxyisobutyryl-CoA hydrolase)
- VSIG8 (V-set and immunoglobulin domain containing 8)
- DNAJC30 (DnaJ heat shock protein family (Hsp40) member C30)
- MADCAM1 (mucosal vascular addressin cell adhesion molecule 1)
- MEOX1 (mesenchyme homeobox 1)
- TMX4 (thioredoxin related transmembrane protein 4)
- CTU2 (cytosolic thiouridylase subunit 2)
- AQP5 (aquaporin 5)
- PLA2G6 (phospholipase A2 group VI)
- SGSM1 (small G protein signaling modulator 1)
- ARL9 (ARF like GTPase 9)
- BUD23 (BUD23 rRNA methyltransferase and ribosome maturation factor)
- EIF4A2 (eukaryotic translation initiation factor 4A2)
- LHX6 (LIM homeobox 6)
- CDX2 (caudal type homeobox 2)
- TGFA (transforming growth factor alpha)
- BRSK1 (BR serine/threonine kinase 1)
- LRRC56 (leucine rich repeat containing 56)
- RUVBL2 (RuvB like AAA ATPase 2)
- AKR7A3 (aldo-keto reductase family 7 member A3)
- AICDA (activation induced cytidine deaminase)
- AFG3L2 (AFG3 like matrix AAA peptidase subunit 2)
- TSHR (thyroid stimulating hormone receptor)
- HNRNPA2B1 (heterogeneous nuclear ribonucleoprotein A2/B1)
- TGM2 (transglutaminase 2)
- NPRL2 (NPR2 like, GATOR1 complex subunit)
- RAB3C (RAB3C, member RAS oncogene family)
- CLDN22 (claudin 22)
- STK3 (serine/threonine kinase 3)
- RECK (reversion inducing cysteine rich protein with kazal motifs)
- PDE2A (phosphodiesterase 2A)
- DHRS7B (dehydrogenase/reductase 7B)
- CA2 (carbonic anhydrase 2)
- DDAH2 (DDAH family member 2, ADMA-independent)
- DHODH (dihydroorotate dehydrogenase (quinone))
- CENPT (centromere protein T)
- TRAPPC6A (trafficking protein particle complex subunit 6A)
- OTUD5 (OTU deubiquitinase 5)
- FERMT3 (FERM domain containing kindlin 3)
- S100A3 (S100 calcium binding protein A3)
- CRYGN (crystallin gamma N)
- MTF1 (metal regulatory transcription factor 1)
- INS (insulin)
- CBX3 (chromobox 3)
- A1CF (APOBEC1 complementation factor)
- FETUB (fetuin B)
- SLC51A (solute carrier family 51 member A)
- S100A4 (S100 calcium binding protein A4)
- PFKP (phosphofructokinase, platelet)
- RAB43 (RAB43, member RAS oncogene family)
- C4B (complement C4B (Chido/Rodgers blood group))
- TM9SF2 (transmembrane 9 superfamily member 2)
- TIMM8B (translocase of inner mitochondrial membrane 8 homolog B)
- ELMO3 (engulfment and cell motility 3)
- FAM3B (FAM3 metabolism regulating signaling molecule B)
- ITPRIPL1 (ITPRIP like 1)
- AKAP4 (A-kinase anchoring protein 4)
- TSPAN33 (tetraspanin 33)
- IL1RAPL1 (interleukin 1 receptor accessory protein like 1)
- F7 (coagulation factor VII)
- PASK (PAS domain containing serine/threonine kinase)
- SLC22A7 (solute carrier family 22 member 7)
- FCMR (Fc mu receptor)
- TIPIN (TIMELESS interacting protein)
- HNRNPA3 (heterogeneous nuclear ribonucleoprotein A3)
- PPP1R7 (protein phosphatase 1 regulatory subunit 7)
- HSPBP1 (HSPA (Hsp70) binding protein 1)
- POLR2M (RNA polymerase II subunit M)
- SPSB1 (splA/ryanodine receptor domain and SOCS box containing 1)
- PSMD8 (proteasome 26S subunit, non-ATPase 8)
- TMEM119 (transmembrane protein 119)
- KLK1 (kallikrein 1)
- HRAS (HRas proto-oncogene, GTPase)
- ADCY7 (adenylate cyclase 7)
- NID2 (nidogen 2)
- PBX3 (PBX homeobox 3)
- IL1RAP (interleukin 1 receptor accessory protein)

Gene set: TCF21-23034159-E13_GONADS-RAT
Study: PMID:23034159
